DYRK2 (Homo sapiens): relations recorded in MSigDB transcription factor motif sets

DYRK2 has its expression controlled by AR; CUX1; FOXO4; MEF2A; OR5I1; STAT5A; TBP; TFCP2.